GO term: histamine N-methyltransferase activity
Species: Mus musculus
Database: Gene Ontology annotations
Description: Catalysis of the reaction: S-adenosyl-L-methionine(1+) + histamine = N(tau)-methylhistamine + S-adenosyl-L-homocysteine + H+.
Identifier: GO:0046539
Parent terms: is a N-methyltransferase activity; is a S-adenosylmethionine-dependent methyltransferase activity
Aspect: molecular function
Evidence codes: EXP inferred from experiment; IEA electronic annotation; ISO sequence orthology; ISS sequence or structural similarity

Genes annotated directly (1):
- Hnmt (histamine N-methyltransferase): enables, EXP PMID:11475331; IEA; ISS; ISO
